Organism: Sus scrofa
Source: Gene Ontology annotations
Aspect: biological process
Evidence codes: IEA electronic annotation

Genes annotated directly (1):
- KIF19 (kinesin family member 19): involved in, IEA

GO term: plus-end specific microtubule depolymerization
The removal of tubulin heterodimers from the plus end of a microtubule.
Identifier: GO:0070462
Parent terms: is a microtubule depolymerization
